Factor: nhr-23 (Nuclear hormone receptor family member nhr-23)
Organism: Caenorhabditis elegans
Source: ChIP-Atlas target genes
Method: ChIP-seq peaks within 1 kb of the transcription start site, averaged over public experiments; at most 1,000 genes are listed

Genes ranked by mean peak score (1000):
cdc-48.1, C06A1.6, rpl-15, K11H12.8, K11H12.1, rpl-35, rpl-18A, cyc-2.1, Y17G9B.5, ska-3, rps-12, set-21, rpl-7A, mog-4, rpl-12, lin-54, rpl-3, cox-5A, tasp-1, rnf-113, K01G5.10, serp-1.1, rps-19, hsr-9, tag-340,
nhl-2, iff-2, F54C9.14, gpap-1, scpr-1, his-37, C50F4.6, puf-9, atat-2, frm-5.2, set-16, drr-2, mig-5, cct-1, eelo-2, rps-20, ekl-4, ZK1248.17, H41C03.3, K08F11.1, rps-3A, ifet-1, W09C5.12, sec-61.G, F32D8.7,
F32D8.13, eef-1G, ctf-4, eif-3.C, ins-13, cct-8, Y55F3AR.2, T27A8.7, rpl-11.2, tra-3, dld-1, nspg-9, egg-5, C01H6.8, vig-1, cnk-1, rps-28, Y41D4B.4, sco-1, C01F1.6, rml-4, fbxb-58, ttc-7, ddp-1, ins-39,
rab-18, par-2, kbp-4, rps-15, F36A2.9, rfc-4, eef-1A.1, unc-69, unc-50, ostf-4, ndk-1, cert-1, rps-15A, polh-1, egl-5, wip-1, larp-1, vha-12, ifbp-1, tim-1, Y75B8A.23, Y39B6A.43, lam-1, W03F8.4, hat-1,
M03C11.3, rme-4, B0511.11, ntl-11, wee-1.3, Y53C12A.6, Y53C12A.11, swp-1, rpl-23, cmtr-1, rpa-2, dnsn-1, C24H12.4, top-2, npp-3, dnj-9, rpl-22, ify-1, rpn-3, hsp-110, cbp-1, spcs-3, K12H4.6, K12H4.5, K12H4.3,
gmps-1, cap-2, cdc-6, acin-1, mcrs-1, atp-1, tba-2, F17E5.2, C47B2.2, wapl-1, htz-1, vps-39, C34C12.8, tomm-20, epg-9, eef-2, clsp-1, cox-6B, nduc-2, Y71H2AM.20, mans-3, jun-1, C16D2.1, agt-2, F09E5.3,
lig-4, akap-17A, clk-2, C07H6.2, rpb-11, W01G7.4, mdt-19, apb-1, his-68, his-67, alg-5, eef-1B.1, aco-2, dnj-13, F54D5.9, plrg-1, mrck-1, sqd-1, C26H9A.3, sec-15, nra-2, lin-53, C28G1.2, hsp-60, Y22D7AL.10,
Y80D4G.2, F21C10.10, F08G2.5, ash-2, nosr-1, rsp-2, rsp-1, T14G8.3, rpb-3, pas-4, rbc-2, ndua-8, Y54F10AM.15, trap-3, sec-61.B, rps-24, rps-23, dpm-3, T07A9.14, nrde-2, atad-3, imb-3, rps-10, T24D8.6, tmem-39,
atf-6, ntl-2.1, lgg-2, rpl-37A, bop-1, hyls-1, hpo-9, attf-2, F09G2.2, F59A6.11, pfd-1, F36A2.7, F01G4.6, cyn-3, dpy-7, ztf-7, rpl-5, col-38, wrt-5, pcn-1, lin-9, fbxa-90, efl-1, fdx-2, Y73F8A.26,
Y20F4.8, trap-2, ile-2, nduf-11, tatn-1, F40E3.3, epg-7, F10E9.7, F10E9.5, F10E9.4, hex-3, fbxb-85, tmie-1, snb-1, T10B5.3, C27C12.4, C27C12.1, metl-1, dsh-2, ngat-1, cept-2, hsp-1, clec-196, ubql-1, pdi-3,
mif-4, ipla-6, ZC204.13, C55C3.8, nucb-1, vha-8, C17H12.2, hst-2, fust-1, vps-32.1, icd-1, C56C10.7, egas-1, rps-21, fbxl-2, pabp-2, marc-3, vps-72, C17E4.11, pdhk-2, clec-9, Y57G11C.8, wwp-1, icd-2, rbd-1,
T23F6.3, set-26, tsr-2, egl-30, C53H9.4, vps-22, C27F2.9, glr-6, rpsa-1, rbg-3, B0393.8, ruvb-2, mtm-3, T22D1.18, pph-4.1, Y75B8A.31, Y105E8A.14, lron-10, hpr-9, F07H5.13, Y53G8AM.8, bet-2, K02D10.4, dpy-23, F28C10.3,
tag-65, ccz-1, prp-19, emb-1, K10D2.5, snrp-3, tmem-107, rps-26, nhr-14, Y73B6BL.29, eel-1, ppm-1.A, aakg-5, F53A3.7, Y105C5A.1272, Y105C5A.1268, F54F2.6, rsp-4, ndx-6, rpl-6, mrpl-28, T07F10.3, T23E7.6, sms-2, mcu-1,
arr-1, F44E5.4, T28B8.1, K08F9.4, K08F9.1, edc-4, hsp-90, bag-1, ndab-2, C47E8.4, C47E8.11, pinn-1, F48A11.4, gar-2, F47D12.9, prp-8, bath-42, Y62E10A.3, tag-281, tag-280, pqn-59, syf-2, K04G7.1, rpl-35A, farl-11,
Y87G2A.18, Y87G2A.1, swsn-3, eif-3.B, let-630, hcp-6, T06G6.6, M162.15, asb-2, nhr-47, dnj-19, Y25C1A.8, ZK829.7, tram-1, W04C9.4, C24F3.2, rpl-41.2, rpl-41.1, gnrr-1, F02E9.5, trf-2, sec-3, sdc-2, hsp-3, C15H9.5,
rpl-36A, nuo-1, nbs-1, C09H10.4, T26A8.4, pdtf-1, mth-1, ZC506.1, F09C8.2, lin-36, mrpl-55, B0205.9, usp-39, spcs-2, nep-18, mrg-1, haf-3, F57A10.2, nhr-68, H12C20.7, rps-4, malt-1, ceh-38, Y43B11AR.3, H14E04.2,
zyg-11, rsl-24D1, W02D3.4, W02D3.13, pqn-51, pdi-6, K11D12.14, his-32, his-31, Y94H6A.3, vps-60, F41E6.15, hmgs-1, F25B4.4, lpr-4, hsp-25, clu-1, prp-40, col-72, phm-2, wve-1, R06C1.4, wbp-4, F56G4.6, pola-1,
mrps-7, Y57G11C.3, Y47D3A.1, hrpa-1, cls-2, R107.5, pcmd-1, dhhc-7, ska-1, Y106G6H.16, K11D2.4, mrps-21, jmjd-1.2, F29B9.11, rpl-28, mrpl-49, zfyv-19, uggt-1, H05C05.2, Y24D9A.6, M02D8.3, sym-4, mec-6, mfsd-13.1, imb-1,
C14A11.9, ahsa-1, C01G10.7, F44E7.4, unc-85, cdk-11.2, rpt-2, glo-4, aps-1, simr-1, cup-14, ndub-8, C06A5.3, mdt-6, Y57E12AL.6, Y57E12AL.1, orc-5, cyb-1, misc-1, B0432.10, F13H8.2, tos-1, mek-5, C37A2.8, cpsf-1,
Y43F8B.2, tre-1, dad-1, nasp-2, F39E9.14, C50B6.3, rps-27A, spas-1, pbs-1, K08D12.3, Y54G11A.2, R12E2.11, smu-1, rpl-23A.2, Y56A3A.7, usp-4, C34B7.1, mrt-2, ubc-7, mrpl-15, Y57G11C.22, Y39G8B.2, thoc-7, rpl-29, mppb-1,
fem-3, B0513.4, sti-1, E01B7.2, C06H5.8, rpl-31, sac-2, rps-16, mut-15, fib-1, elt-1, dnj-11, F38A5.2, Y59A8B.24, sdha-1, D2023.1, rpl-10a, Y71F9AL.9, zip-2, cdk-5, arrd-19, F35F10.1, sre-47, nol-56, natc-1,
dnj-22, cpn-3, F02C12.3, slc-25A42, cfim-1, urm-1, taf-11.3, cdk-7, H41C03.1, pkhm-2, F17H10.1, fipr-17, Y48A6B.3, pde-12, erd-2.1, cyc-1, rab-14, npp-18, nipi-3, npp-14, cel-1, cebp-1, enee-1, drap-1, B0284.3,
eif-3.E, B0511.17, phip-1, nhr-119, cids-2, che-13, F59C6.18, tba-1, cox-5B, eor-2, hpr-17, F32A11.1, kle-2, C29E4.12, kgb-1, T07A9.12, his-74, glit-1, dnj-14, rps-27, ndus-8, picd-1, dhs-25, cts-1, D1005.4,
D1005.10, spig-18, jtr-1, Y77E11A.7, klp-18, cogc-2, ttc-36, F52H3.6, let-70, let-607, klc-1, atg-7, nola-3, gfi-3, M163.8, M163.11, rpl-38, rbm-39, atg-3, gut-2, eea-1, dpy-10, T14B4.19, taf-12, fau-1,
rpl-39, C26F1.3, swsn-6, perm-3, C54E4.5, sly-1, sip-1, abcf-2, T27E9.2, mcm-4, Y39G10AR.32, snr-4, rps-13, nfx-1, C07G1.15, lnkn-1, famh-136, tbc-14, klp-13, rpl-21, C14B9.10, slrp-1, rpl-4, nhr-23, B0041.8,
rde-2, pfd-6, lin-7, Y54G11A.9, Y54G11A.17, elof-1, nhr-49, eef-1A.2, wdr-46, rab-7, mex-1, W03C9.5, ubc-25, smr-1, trm-2A, cdo-1, zip-4, nol-58, sri-5, rsr-1, grk-1, brc-1, F19C6.2, dbd-2, F13A7.14,
hrpf-2, bli-6, R11.4, sec-24.1, seip-1, ego-2, Y53H1C.3, kin-1, his-9, his-26, his-25, his-14, his-13, his-10, vps-25, rpl-9, lpd-7, set-4, sel-10, ran-5, R12C12.6, tif-1A, B0410.3, ppm-2, intk-1,
C01B10.3, F55H12.7, rab-5, nmat-2, jhdm-1, gsp-2, meic-1, epn-1, Y65A5A.2, rpl-13A, his-6, his-5, lias-1, sec-16A.1, msp-65, atp-2, C34E10.12, C34E10.10, sas-4, pir-2, F10E9.11, F10E9.10, nhx-5, mev-1, ced-9,
T07C4.12, F44B9.8, srh-76, lsy-13, gtsf-1, ubc-6, aka-1, rpl-7, rab-11.1, ufd-3, cct-6, alh-9, C05C10.5, cyn-1, mics-1, lpd-9, erh-1, atx-2, ecps-1, scyl-1, spp-13, pkc-3, npp-8, ubq-2, frg-1,
ZK1010.2, C35B8.3, set-2, lpr-3, his-24, C47G2.4, akt-2, sop-3, Y105C5A.1, M02F4.2, nos-3, Y53C12B.1, K08D8.6, K08D8.1, tdo-2, C28H8.2, sir-2.2, enpl-1, F09E5.8, rpl-13, czw-1, F20D12.12, C35A11.2, umps-1, Y39E4B.6,
zwl-1, set-25, dot-1.1, aak-2, F15E6.3, exo-1, F16B4.4, scpl-3, dpy-3, clc-23, rde-4, psf-1, nol-10, dtmk-1, cox-14, ced-5, cec-5, Y70G10A.4, R53.4, F46H5.2, F01D4.5, T10E9.8, T10E9.2, ZC13.1, pafo-1,
nurf-1, wshc-2, spn-4, spe-39, pig-1, his-65, his-57, his-48, his-47, zfp-3, ucr-2.2, mdf-2, nduv-3, ears-2, uncp-18, mltn-8, ZK6.8, rpl-18, prx-1, hlh-11, fkb-5, chd-7, mgrn-1, tmem-131, smcr-8,
T26G10.1, vps-4, rbg-2, T22C1.12, F48G7.4, romo-1, Y71G12B.35, srt-28, gna-1, arv-1, R05H5.4, C24B9.3, srdf-3, B0024.11, rpl-14, fbxo-11.2, F27D4.7, F27D4.4, wrb-1, klp-6, Y50D4A.4, srw-82, ima-2, gldi-8, trr-1,
C47D12.2, W05H12.4, R07E4.5, R07E4.3, C09B7.2, C01A2.1, hsp-12.3, F59A3.7, F38E11.9, nhx-3, nhr-1, grsp-3, dyn-1, cyn-12, C18B12.4, imp-2, hrpu-2, gex-3, Y44E3A.1, F58D5.5, fat-3, F20D1.3, vps-37, aipl-1, Y18D10A.4,
vps-51, lin-35, usp-48, F30A10.9, C47E12.13, rpn-9, T06D8.9, F21D5.7, F21D5.6, rsp-7, rps-9, mes-2, lsm-1, snu-13, ssup-72, rnh-2, aha-1, W02H5.2, W02H5.19, W02H5.11, C25A1.15, msp-57, xbp-1, siah-1, ftt-2,
mrpl-47, F26H9.5, npl-4.1, tub-2, rpl-17, lin-28, aps-3, rml-5, Y71G12A.5, Y48G8AL.7, dbt-1, acs-19, Y53F4B.9, Y53F4B.11, mcm-3AP, cpf-2, tbb-1, rib-2, ogt-1, cpt-2, C08F8.9, praf-3, nap-1, egl-4, npp-13,
wts-1, T20F10.2, glam-1, spe-46, sft-4, myrf-1, hgo-1, eif-3.J, din-1, bcc-1, srv-21, snu-66, ints-9, Y57G11C.1130, cgh-1, F02E9.7, C07H6.9, sap-140, pqn-21, lin-49, lin-23, cye-1, vha-15, spc-1, unc-23,
rbm-25, idh-2, atg-9, W04D2.4, T28H10.1, C34F6.7, C34F6.5, trap-1, inx-13, epg-8, atp-3, atm-1, T13C5.6, F56C11.3, F27C1.2, C14F11.7, spin-4, rsp-3, otub-2, acp-5, pqn-70, atf-2, Y71A12B.12, EGAP1.1, sws-1,
spe-48, pqn-41, mrps-35, spgt-1, B0524.6, hrpk-1, sec-16A.2, maa-1, T25B2.4, T13C5.7, T13C5.3, K08C9.9, C18D11.3, nhr-58, spr-2, hda-6, F41H10.4, lrpr-1, cyn-10, chmp-7, T07E3.4, srz-32, tmed-10, ppm-1.G, dagl-2,
col-63, alh-11, T17H7.7, F16B12.6, pash-1, nhr-31, mtm-5, Y34B4A.7, C43G2.3, ubxn-2, immp-1, gbf-1, npp-19, lin-14, vdac-1, R05G6.5, ucr-2.1, scc-1, rpn-5, nmat-1, crt-1, gcy-33, coa-3, cpr-9, F35D11.4
